Transcription factor: CBLL2 (Cbl proto-oncogene like 2)
Species: Homo sapiens
Database: ChEA3, Enrichr query co-occurrence library
Content: the 300 genes that most often appear with the factor in gene lists submitted for enrichment analysis

Co-occurring genes (299):
CFAP47, CXCL10, PHEX, CXCL8, CNTNAP5, CCL2, ADH7, ZFHX3, CD200R1, SORCS1, CADM1, TRIB2, S100G, ATOH1, FBN2, KCNH1, CNKSR2, ARHGAP42, CACNG3, TINAGL1, VAV3, TP63, LHFPL3, DLGAP2, SH3KBP1,
DPP10, NCOA3, SLITRK2, KCTD12, GDF15, SLC6A2, OXGR1, HHAT, LGSN, TACR3, VSIG2, KIRREL3, SRCAP, KCNH4, DDX53, THBS1, TECRL, THSD7A, ABCC12, CDH5, IGF1, VSNL1, ZFP36L2, CA7, CDH19,
CDX2, NR0B1, ESR1, LGALS12, NTRK2, EPHA2, DDR2, STAG2, EFNB1, TMEM164, SLC26A9, NFIB, ZBTB16, FTH1, LRMDA, PER2, PSMA7, DGKI, OTUD7A, UNC5D, DDIT4, ALDH3A1, CARMIL1, RUNX1, PAEP,
NR3C1, CACNA1A, PPARGC1B, SOCS3, MAGI2, GHRHR, SV2B, DLEC1, TAGLN, GRM1, DLK1, FBXO34, NYAP2, ADGRG4, PAX6, SLC7A11, VCAM1, PDHA2, LPAR1, TENM1, DMD, TRPM2, ALX1, MPPED1, PHF21B,
LPP, CYP4A22, CLDN10, JARID2, KCNU1, SLC7A2, PSMD7, SNAP91, EGFL6, NKAIN2, MDM2, MYO1A, MSI2, ETV1, KCNK10, KLF6, RBFOX1, TSLP, SH2D1B, LIFR, DST, FASLG, MACROD2, PCSK2, SLC6A17,
TNFSF15, CD36, PPARGC1A, DACH2, SGK1, WASF1, EBF1, CD180, SCEL, ODF1, PSMB9, SORCS3, MBL2, KIAA0040, RPA4, ITM2C, NPPC, ADGRL4, SLC24A2, FOXD3, GRM5, MAGEB2, AMOT, BTG1, PAWR,
LY6K, THBS2, KHDC1, ZNF385D, CAMK1G, NR6A1, HOOK1, MANEAL, SHH, HS3ST1, GABRE, SYT1, ANO4, BACE2, CBR1, DPYSL3, BIN1, DHX15, CAVIN2, TIPARP, FUT9, UGCG, TLR4, BCAT1, MEGF11,
PCDHB16, RPS6KA3, RTL3, GRPR, SLC2A12, ASCL1, FSTL4, GNPDA1, TLK2, SPOCK1, LY6E, CEBPD, ST6GAL2, KCNK12, FGFR4, ST8SIA4, HECW2, DAW1, ASPM, FMO4, SFMBT2, GHSR, HIVEP3, EPHA7, GABBR2,
TMEM132C, ASCL2, STOX2, TRIML1, DYNLRB2, IL1RAPL2, IL1RAPL1, PDK3, BRWD3, RAI1, PITRM1, NUS1, SLC24A4, WNT1, CPOX, UGT2B4, WNK3, ERBB4, MEIS2, ACVR2A, MECOM, RUNX1T1, PAX7, TGFBR1, CDK14,
CALCR, ZNRF2, LRRTM1, PLXND1, SMPX, IRS4, ERBB3, NCOA1, SCAMP1, OGN, YWHAZ, RBFOX2, TNFRSF13C, HSPA1A, CYP1B1, LOXHD1, MYOF, GFRA1, TP73, ZNF704, RIPOR2, CYP21A2, GDAP1, NAA20, CDKN2B,
ZFYVE9, MAPK10, CDH13, HS6ST2, OGT, KDM5C, CLVS2, CITED2, SHISA6, MAP3K9, ITGB8, DIO2, SNX18, TMPRSS6, ZBTB20, GPR15, ADAMTS1, MICAL2, TFDP3, CYP4A11, FANCA, CSF1R, SATB2, ASB1, NFASC,
SLC5A12, TMCO5A, PPM1L, SIAH2, RAP2B, CCN1, CLIC4, IPO7, MYO16, EDNRA, IL15, ETS1, SLC16A2, AIFM1, UBA2, ESX1, TNFAIP3, TIMP3, UNC79, SAP18, IGSF11, HSPA13, KCNJ6, ARHGAP26
